PC(dm18:1(9Z)/dm18:1(11Z))
Homo sapiens, Harmonizome dataset HMDB Metabolites of Enzymes

Link: http://www.hmdb.ca/metabolites/HMDB11333
Set type: metabolite
Association: protein-metabolite associations by manual literature curation
Measurement: association by literature curation

Genes (44):
ATP10A, ATP10B, ATP10D, ATP11A, ATP11B, ATP11C, ATP8A1, ATP8A2, ATP8B1, ATP8B2, ATP8B3, ATP8B4, ATP9A, CEPT1, CHPT1, LCAT, LPCAT1, LPCAT2, LPCAT3, LRAT, PCTP, PLA2G10, PLA2G12A, PLA2G1B, PLA2G2A,
PLA2G2C, PLA2G2D, PLA2G2E, PLA2G2F, PLA2G3, PLA2G4A, PLA2G5, PLD1, PLD2, PLD3, PLD4, PLSCR1, PLSCR2, PLSCR3, PLSCR4, PLSCR5, PLTP, SGMS1, SGMS2
